GO term: negative regulation of endoplasmic reticulum stress-induced neuron intrinsic apoptotic signaling pathway
Species: Mus musculus
Database: Gene Ontology annotations
Description: Any process that stops, prevents or reduces the frequency, rate or extent of an endoplasmic reticulum stress-induced neuron intrinsic apoptotic signaling pathway.
Identifier: GO:1903382
Synonyms: down regulation of endoplasmic reticulum stress-induced neuron intrinsic apoptotic signaling pathway; down regulation of ER stress-induced neuron intrinsic apoptotic signaling pathway; down regulation of neuron intrinsic apoptotic signaling pathway in response to endoplasmic reticulum stress; down-regulation of endoplasmic reticulum stress-induced neuron intrinsic apoptotic signaling pathway; down-regulation of ER stress-induced neuron intrinsic apoptotic signaling pathway; down-regulation of neuron intrinsic apoptotic signaling pathway in response to endoplasmic reticulum stress
Parent terms: is a negative regulation of neuron apoptotic process; is a negative regulation of endoplasmic reticulum stress-induced intrinsic apoptotic signaling pathway; is a regulation of endoplasmic reticulum stress-induced neuron intrinsic apoptotic signaling pathway
Regulates: negatively regulates neuron intrinsic apoptotic signaling pathway in response to endoplasmic reticulum stress
Aspect: biological process
Evidence codes: IGI genetic interaction; IMP mutant phenotype

Genes annotated directly (2):
- Prkn (parkin RBR E3 ubiquitin protein ligase): involved in, IGI with UniProtKB:O15354 PMID:17116640; IMP PMID:23453807
- Hyou1 (hypoxia up-regulated 1): involved in, IMP PMID:17116640
